Organism: Mus musculus
Source: miEAA, miRTarBase mature

microRNAs (9):
mmu-miR-199a-5p, mmu-miR-204-5p, mmu-miR-211-5p, mmu-miR-3057-5p, mmu-miR-3068-5p, mmu-miR-466d-5p, mmu-miR-466i-5p, mmu-miR-466k, mmu-miR-466l-5p

microRNA set: Samd7
